spleen capsule
Mus musculus, Alliance of Genome Resources curated wild-type expression

Identifier: EMAPA:35802
Parent terms: part of spleen
Aspect: anatomical structure

Genes expressed here (28):
- Slc40a1 (solute carrier family 40 (iron-regulated transporter), member 1): (TS28, knock-in reporter)
- Ppm1g (protein phosphatase 1G (formerly 2C), magnesium-dependent, gamma isoform): (TS28, knock-in reporter)
- Fzd8 (frizzled class receptor 8): (TS28, knock-in reporter)
- Chst3 (carbohydrate sulfotransferase 3): (TS28, knock-in reporter)
- Efemp2 (epidermal growth factor-containing fibulin-like extracellular matrix protein 2): (TS28, knock-in reporter)
- Adgrb2 (adhesion G protein-coupled receptor B2): (TS28, knock-in reporter)
- Tlx1 (T cell leukemia, homeobox 1): (TS28, knock-in reporter) PMID:11356032
- Foxf1 (forkhead box F1): (TS28, knock-in reporter) PMID:12711542
- Mmp17 (matrix metallopeptidase 17): (TS28, knock-in reporter)
- Grk5 (G protein-coupled receptor kinase 5): (TS28, knock-in reporter)
- Adamts5 (ADAM metallopeptidase with thrombospondin type 1 motif 5): (TS28, knock-in reporter)
- Tnc (tenascin C): (TS28, immunohistochemistry) PMID:7687262
- Lats2 (large tumor suppressor 2): (TS28, knock-in reporter)
- Grm7 (glutamate receptor, metabotropic 7): (TS28, knock-in reporter)
- Acvrl1 (activin A receptor, type II-like 1): (TS28, knock-in reporter)
- Adgre5 (adhesion G protein-coupled receptor E5): (TS28, knock-in reporter)
- Smoc2 (SPARC related modular calcium binding 2): (TS28, immunohistochemistry) PMID:18582461
- Tnfaip2 (tumor necrosis factor, alpha-induced protein 2): (TS28, RNA in situ) PMID:8106408
- Axl (AXL receptor tyrosine kinase): (TS28, knock-in reporter)
- Adipor2 (adiponectin receptor 2): (TS28, knock-in reporter)
- Sema6c (sema domain, transmembrane domain (TM), and cytoplasmic domain, (semaphorin) 6C): (TS28, knock-in reporter)
- Gsk3b (glycogen synthase kinase 3 beta): (TS28, knock-in reporter)
- Sema5a (sema domain, seven thrombospondin repeats (type 1 and type 1-like), transmembrane domain (TM) and short cytoplasmic domain, (semaphorin) 5A): (TS28, knock-in reporter)
- Slc9a6 (solute carrier family 9 (sodium/hydrogen exchanger), member 6): (TS28, knock-in reporter)
- Mtmr2 (myotubularin related protein 2): (TS28, knock-in reporter)
- Tgfbr1 (transforming growth factor, beta receptor I): (TS28, knock-in reporter)
- Mapkapk2 (MAP kinase-activated protein kinase 2): (TS28, knock-in reporter)
- Fzd1 (frizzled class receptor 1): (TS28, knock-in reporter)
